phagolysosome membrane
Gallus gallus, Gene Ontology annotations

The lipid bilayer surrounding a phagolysosome.

Identifier: GO:0061474
Parent terms: is a lysosomal membrane; is a phagocytic vesicle membrane; part of phagolysosome
Aspect: cellular component
Evidence codes: IEA electronic annotation

Genes annotated directly (2):
- LAMP1 (lysosomal associated membrane protein 1): located in, IEA
- MPEG1 (macrophage expressed 1): is active in, IEA
